D-xylulokinase activity
Schizosaccharomyces pombe, Gene Ontology annotations

Catalysis of the reaction: D-xylulose + ATP = D-xylulose 5-phosphate + ADP + H+.

Identifier: GO:0004856
Parent terms: is a phosphotransferase activity, alcohol group as acceptor; is a carbohydrate kinase activity
Aspect: molecular function
Evidence codes: IBA biological aspect of ancestor; IEA electronic annotation; ISS sequence or structural similarity

Genes annotated directly (1):
- xks1 (xylulose kinase): enables, IEA; ISS; IBA
